Compound: PD231424
Species: Homo sapiens
Database: Probes & Drugs

Targets (4):
- AMPC: biochemical pActivity 4.0
- HPGD (15-hydroxyprostaglandin dehydrogenase): biochemical pActivity 6.1
- HTT (huntingtin): biochemical pActivity 4.45
- LMNA (lamin A/C): biochemical pActivity 4.85
